GO term: positive regulation of T cell chemotaxis
Species: Bos taurus
Database: Gene Ontology annotations
Description: Any process that increases the rate, frequency or extent of T cell chemotaxis. T cell chemotaxis is the directed movement of a T cell in response to an external stimulus.
Identifier: GO:0010820
Parent terms: is a regulation of T cell chemotaxis; is a positive regulation of lymphocyte chemotaxis; is a positive regulation of T cell migration
Regulates: positively regulates T cell chemotaxis
Aspect: biological process
Evidence codes: IBA biological aspect of ancestor; IEA electronic annotation; ISS sequence or structural similarity

Genes annotated directly (2):
- OXSR1 (oxidative stress responsive kinase 1): involved in, IBA; IEA
- WNT5A (Wnt family member 5A): involved in, ISS; IEA

Genes annotated directly: involved in, IEA (5):
- A0AAA9TJD5
- ADAM10 (ADAM metallopeptidase domain 10)
- ADAM17 (ADAM metallopeptidase domain 17)
- CCL5 (C-C motif chemokine ligand 5)
- WNK1 (WNK lysine deficient protein kinase 1)
